Organism: Homo sapiens
Source: Human Reference Atlas ASCT+B tables
Organ: thymus
References: https://doi.org/10.1126/science.aay3224; https://doi.org/10.1126/sciimmunol.aah4447; Pearse G. Normal structure, function and histology of the thymus. Toxicol Pathol. 2006;34(5):504-14. doi: 10.1080/01926230600865549. PMID: 17067941.; https://doi.org/10.1080/01926230600865549

Gene markers (10):
DERL3, FKBP11, IGHG1, IGHG3, IGKC, JCHAIN, MZB1, SEC11C, SSR4, XBP1

Protein markers (7):
- CD138+
- CD19+
- CD20-
- CD28+
- IgG1+/-
- IgG3+/-
- IgM+/-

Cell type: plasma cell, thymus
Located in: corticomedullary boundary of thymus
